# Reperfusion Injury

Organism: Homo sapiens
Source: DisGeNET, all sources
Class: Injury or Poisoning

Score 0.3 or more (89):
IL10, HMOX1, MMP9, SLC9A1, ADORA2A, ALOX5, CASP3, CAT, CDKN1A, CYBB, EDN1, EGR1, FOS, CXCL1, CXCL2, IL6, KDR, MPO, NOS2, PLAT, PLAU, PPARA, MAPK8, PTEN, PTGS2,
RELA, CCL2, SELE, SOD2, SULT1E1, TLR2, TLR4, XDH, BCL2, HBEGF, NOS3, PPARG, SOD1, ADORA2B, AGT, CASP8, CD36, CHAT, EFNA5, EFNB2, EGF, ETS1, FGF2, FGF7, VEGFD,
GAST, GJB1, GPT, GPX1, HGF, HSPA1A, HSPA8, HSPB1, ICAM1, ID3, IL1A, IL1B, IL6ST, CXCL8, IL12A, INPP5D, ITGA5, JUN, MYD88, PLA2G2A, MAPK9, PTGS1, CCL3, SLPI, STAT3,
TERT, THBS1, THY1, TNF, VIM, SOCS1, IRAK3, SIRT7, GHRL, EIF2A, AKT1S1, WNT3A, TICAM1, MIR148B

Score 0.1 to 0.3 (198):
ADM, CAV1, HIF1A, TXN, AOC3, ADCYAP1, ADCYAP1R1, PARP1, ADRB1, ADRB2, AGTR2, AIF1, ALB, ALDOA, ALOX12, ANG, APAF1, APEX1, BIRC5, FAS, AQP4, ARG1, BAD, BAG1, BAX,
CCND1, BDNF, BID, BMP6, BMPR2, BSG, C3, C3AR1, C5, C5AR1, CAST, CASP1, CASP6, CASP9, CCNB1, CCNE1, CCNG1, CD40, CD40LG, CD44, CD59, CDC42, CDKN1B, CNR1, CLDN4,
CSPG4, CTSB, CYBA, CYP2E1, CYP3A5, CYP19A1, CD55, DCC, ACE, DSG1, EDN2, EDNRB, EEF2, EIF2S1, EPHA2, ENO2, EP300, ERCC1, F2, PTK2B, FGF1, FOSL2, G6PD, GLUD1, GNAI2,
GNAI3, CXCR3, GRIA1, GRIK2, GRIK5, GRIN2A, GRIN2B, GSR, CFH, HMGB1, HMGCR, HSPA1B, HSPA5, IFNG, IL6R, IL13, CXCL10, IRF1, ITGA2B, ITGB3, KCNJ8, KLK1, LDLR, LEP, LIG3,
MAP2, MET, MMP3, MT-ATP6, MT-ATP8, MT-CYB, MUC1, NOS1, OPRM1, OTC, OXT, PCSK2, PECAM1, ABCB1, SERPINE2, PIK3R1, PKLR, PLA2G4A, PLD2, POLB, PPP3CA, PRKCA, PRSS1, PTAFR, PTK2,
S100B, CCL5, CCL11, CXCL6, CX3CL1, CXCL12, SELL, SELP, SFTPC, SI, SLC2A1, SLC2A3, SLC6A11, SLC8A2, SLC8A1, SLC8A3, SLC34A1, SRC, STAT1, STAT2, STAT5A, STAT5B, STAT6, STC1, TBXAS1,
ZNF354A, TMBIM6, TFAM, TGFBR2, TIMP3, TJP1, TLR3, TNFRSF1A, TP53, TRPC6, TXNRD1, VCAM1, VEGFC, XRCC1, SLC30A4, BTG2, MANF, FOSL1, STC2, PDE5A, BECN1, SOCS3, ADIPOQ, ABCG2, EIF2AK3,
BAG3, PTGES, SLK, KEAP1, ABCC5, TXNRD2, OGA, NES, CYSLTR1, HRH3, ADGRL1, MAPK8IP3, SCFD1, ADGRL3, CD2AP, TXN2, SLCO1B3, NOX4, TRPM7, CYSLTR2, NOD2, SOCS4, CASP12

Score below 0.1, mostly text-mined (13):
- ANXA5 (annexin A5)
- ATF3 (activating transcription factor 3)
- MAP3K8 (mitogen-activated protein kinase kinase kinase 8)
- MAPK14 (mitogen-activated protein kinase 14)
- EPO (erythropoietin)
- HSPA4 (heat shock protein family A (Hsp70) member 4)
- ITGB2 (integrin subunit beta 2)
- LCN2 (lipocalin 2)
- NDUFB2 (NADH:ubiquinone oxidoreductase subunit B2)
- NFE2L2 (NFE2 like bZIP transcription factor 2)
- SAT1 (spermidine/spermine N1-acetyltransferase 1)
- IQGAP1 (IQ motif containing GTPase activating protein 1)
- APOM (apolipoprotein M)

UMLS: C0035126
